Organism: Homo sapiens
Source: Enrichr library HMDB Metabolites
Set type: enzymes and proteins linked to a metabolite
Resource: http://www.hmdb.ca/downloads

Genes (13):
CHSY1, CNDP1, CSS3, FHIT, MT1A, MT1B, MT1E, MT1F, MT1G, MT1H, MT1L, MT1M, MT1X

Set: Cadmium (HMDB03638)
